TMEM38A (Homo sapiens): relations recorded in curated interaction databases

TMEM38A interacts with ARRB2 (BioGRID) [PMID 26186194]; DDX39A (BioGRID) [PMID 32393512]; DOK2 (IntAct/BioGRID) [PMID 26186194, 28514442, 33961781]; HSD3B2 (IntAct/BioGRID) [PMID 28514442, 33961781]; LZTFL1 (IntAct/BioGRID) [PMID 28514442, 33961781]; NCEH1 (IntAct/BioGRID) [PMID 26186194, 28514442, 33961781]; OXLD1 (IntAct/BioGRID) [PMID 28514442]; PCP2 (IntAct/BioGRID) [PMID 26186194, 28514442, 33961781]; TRIM25 (BioGRID) [PMID 29117863].